nucleobase transmembrane transporter activity (GO:0015205)
Homo sapiens, miEAA, GO Annotations indirect mature

microRNAs (29):
hsa-miR-1179, hsa-miR-1185-5p, hsa-miR-1224-5p, hsa-miR-140-3p, hsa-miR-203a-3p, hsa-miR-224-3p, hsa-miR-3605-5p, hsa-miR-3649, hsa-miR-3650, hsa-miR-3662, hsa-miR-3679-5p, hsa-miR-3915, hsa-miR-4321, hsa-miR-4689, hsa-miR-4781-5p, hsa-miR-5009-3p, hsa-miR-510-3p, hsa-miR-5193, hsa-miR-522-3p, hsa-miR-526b-5p, hsa-miR-562, hsa-miR-574-5p, hsa-miR-660-3p, hsa-miR-6791-3p, hsa-miR-6829-3p,
hsa-miR-6858-5p, hsa-miR-6867-5p, hsa-miR-6881-3p, hsa-miR-877-3p
